Organism: Homo sapiens
Source: Harmonizome dataset TISSUES Text-mining Tissue Protein Expression Evidence Scores
Set type: tissue
Association: protein-tissue associations from automated text-mining of biomedical literature
Measurement: association by text-mining

Genes (31):
- HOXA5 (homeobox A5)
- AJUBA (ajuba LIM protein)
- COL18A1 (collagen type XVIII alpha 1 chain)
- NOX4 (NADPH oxidase 4)
- ALCAM (activated leukocyte cell adhesion molecule)
- THBS2 (thrombospondin 2)
- RNASE2 (ribonuclease A family member 2)
- BMPR1A (bone morphogenetic protein receptor type 1A)
- TIE1 (tyrosine kinase with immunoglobulin like and EGF like domains 1)
- HAS1 (hyaluronan synthase 1)
- FLT4 (fms related receptor tyrosine kinase 4)
- IGF2R (insulin like growth factor 2 receptor)
- DICER1 (dicer 1, ribonuclease III)
- FLT1 (fms related receptor tyrosine kinase 1)
- RICTOR (RPTOR independent companion of MTOR complex 2)
- MPL (MPL proto-oncogene, thrombopoietin receptor)
- CTSL (cathepsin L)
- ANGPT2 (angiopoietin 2)
- ANGPT1 (angiopoietin 1)
- PDPN (podoplanin)
- PCNA (proliferating cell nuclear antigen)
- CCL2 (C-C motif chemokine ligand 2)
- AKT1 (AKT serine/threonine kinase 1)
- CDH5 (cadherin 5)
- THPO (thrombopoietin)
- CDH2 (cadherin 2)
- IGF2 (insulin like growth factor 2)
- BIRC5 (baculoviral IAP repeat containing 5)
- MAPK8 (mitogen-activated protein kinase 8)
- PGF (placental growth factor)
- HIF1A (hypoxia inducible factor 1 subunit alpha)

Gene set: hemangioendothelioma cell line
